# regulation of locomotor rhythm (GO:1904059)

Organism: Drosophila melanogaster
Source: FlyEnrichr library GO Biological Process GeneRIF
Set type: genes linked to the term through PubMed papers that mention both

Genes (11):
- ITP (Ion transport peptide)
- HDAC4 (Histone deacetylase 4)
- p38b (p38b MAP kinase)
- Hr51 (Hormone receptor 51)
- tim (timeless)
- Crtc (CREB-regulated transcription coactivator)
- Atg7 (Autophagy-related 7)
- per (period)
- Atg5 (Autophagy-related 5)
- mir-124 (mir-124 stem loop)
- mTor (mechanistic Target of rapamycin)
